# respiratory chain complex IV assembly

Organism: Rattus norvegicus
Source: Gene Ontology annotations
Aspect: biological process
Evidence codes: IBA biological aspect of ancestor; IEA electronic annotation; ISO sequence orthology; ISS sequence or structural similarity

The aggregation, arrangement and bonding together of a set of components to form respiratory chain complex IV (also known as cytochrome c oxidase), the terminal member of the respiratory chain of the mitochondrion and some aerobic bacteria. Cytochrome c oxidases are multi-subunit enzymes containing from 13 subunits in the mammalian mitochondrial form to 3-4 subunits in the bacterial forms.

Genes annotated directly (9):
- Coa6 (cytochrome c oxidase assembly factor 6): involved in, IEA; ISO
- Coa7 (cytochrome c oxidase assembly factor 7): involved in, IBA
- Cox10 (cytochrome c oxidase assembly factor heme A:farnesyltransferase COX10): involved in, IEA; ISO
- Cox18 (cytochrome c oxidase assembly factor COX18): involved in, ISO
- Cox6b2 (cytochrome c oxidase subunit 6B2): acts upstream of or within, ISO
- mt-Co3 (cytochrome c oxidase III, mitochondrial): involved in, ISS; IEA; ISO
- Sco1 (synthesis of cytochrome C oxidase 1): involved in, IEA
- Sco2 (synthesis of cytochrome C oxidase 2): involved in, IEA
- Slc25a46 (solute carrier family 25, member 46): acts upstream of or within, ISO

Further genes annotated to more specific terms (25):
- Bcs1l (BCS1 ubiquinol-cytochrome c reductase complex chaperone)
- Cep89 (centrosomal protein 89)
- Cmc1 (C-x(9)-C motif containing 1)
- Coa3 (cytochrome C oxidase assembly factor 3)
- Coa4 (cytochrome c oxidase assembly factor 4 homolog)
- Coa8 (cytochrome c oxidase assembly factor 8)
- Cox11 (cytochrome c oxidase copper chaperone COX11)
- Cox14 (cytochrome c oxidase assembly factor COX14)
- Cox16 (cytochrome c oxidase assembly factor COX16)
- Cox17 (cytochrome c oxidase copper chaperone COX17)
- Cox19 (cytochrome c oxidase assembly factor COX19)
- Cox20 (cytochrome c oxidase assembly factor COX20)
- ENSRNOG00000070717
- Fastkd3 (FAST kinase domains 3)
- Pet100 (PET100 cytochrome c oxidase chaperone)
- Pet117 (PET117 cytochrome c oxidase chaperone)
- Pnkd (PNKD metallo-beta-lactamase domain containing)
- Smim20 (small integral membrane protein 20)
- Stmp1 (short transmembrane mitochondrial protein 1)
- Surf1 (SURF1, cytochrome c oxidase assembly factor)
- Taco1 (translational activator of cytochrome c oxidase I)
- Timm21 (translocase of inner mitochondrial membrane 21)
- Tmem223 (transmembrane protein 223)
- Uqcc5 (ubiquinol-cytochrome c reductase complex assembly factor 5)
- Uqcc6 (ubiquinol-cytochrome c reductase complex assembly factor 6)

Identifier: GO:0008535
Synonyms: cytochrome c oxidase complex assembly
Parent terms: is a cytochrome complex assembly
Child terms with annotated genes: mitochondrial respiratory chain complex IV assembly (29)
